# ZNF91

Organism: Homo sapiens
Source: miEAA, miRTarBase mature

microRNAs (26):
- hsa-miR-1247-3p
- hsa-miR-6727-3p
- hsa-miR-195-5p
- hsa-miR-4722-3p
- hsa-miR-6747-3p
- hsa-miR-15b-5p
- hsa-miR-6819-3p
- hsa-miR-6877-3p
- hsa-miR-192-3p
- hsa-miR-16-5p
- hsa-miR-1281
- hsa-miR-6778-3p
- hsa-miR-6814-3p
- hsa-miR-548an
- hsa-miR-4279
- hsa-miR-6872-5p
- hsa-miR-4776-3p
- hsa-miR-6768-3p
- hsa-miR-15a-5p
- hsa-miR-5585-3p
- hsa-miR-4484
- hsa-miR-1976
- hsa-miR-4485-5p
- hsa-miR-1251-3p
- hsa-miR-541-5p
- hsa-miR-122-3p
